Organism: Mus musculus
Source: miEAA, NPInter mature

microRNAs (3):
mmu-miR-139-3p, mmu-miR-202-3p, mmu-miR-582-3p

microRNA set: Stil
